# DNAJB9

Organism: Homo sapiens
Source: Harmonizome dataset Pathway Commons Protein-Protein Interactions
Set type: interacting protein
Association: protein-protein associations from low-throughput or high-throughput protein-protein interaction data
Measurement: association by data aggregation

DnaJ (Hsp40) homolog, subfamily B, member 9. This gene is a member of the J protein family. J proteins function in many cellular processes by regulating the ATPase activity of 70 kDa heat shock proteins. This gene is a member of the type 2 subgroup of DnaJ proteins. The encoded protein is localized to the endoplasmic reticulum. This protein is induced by endoplasmic reticulum stress and plays a role in protecting stressed cells from apoptosis. [provided by RefSeq, Dec 2010] (NCBI Entrez Gene Database, 4189)

Genes (19):
- SLC16A8 (solute carrier family 16 member 8)
- HNF4A (hepatocyte nuclear factor 4 alpha)
- TCERG1 (transcription elongation regulator 1)
- UBC (ubiquitin C)
- HSPA5 (heat shock protein family A (Hsp70) member 5)
- SFTPC (surfactant protein C)
- TAF1 (TATA-box binding protein associated factor 1)
- PLK1 (polo like kinase 1)
- TCEA2 (transcription elongation factor A2)
- VCP (valosin containing protein)
- NRF1 (nuclear respiratory factor 1)
- MAX (MYC associated transcriptional regulator X)
- GARIN6 (golgi associated RAB2 interactor family member 6)
- FSCN1 (fascin actin-bundling protein 1)
- ELAVL1 (ELAV like RNA binding protein 1)
- RFK (riboflavin kinase)
- DYNLL1 (dynein light chain LC8-type 1)
- ECPAS (Ecm29 proteasome adaptor and scaffold)
- MYL6 (myosin light chain 6)

Link: http://www.ncbi.nlm.nih.gov/gene/4189
